# Charcot-Marie-Tooth disease type 4K

Organism: Homo sapiens
Source: GenCC gene-disease validity submissions

Genes (1):
- SURF1 (SURF1 cytochrome c oxidase assembly factor): strong (autosomal recessive, Labcorp Genetics (formerly Invitae)) PMID:24027061 PMID:27475922; supportive (autosomal recessive, Orphanet) PMID:24027061; strong (autosomal recessive, PanelApp Australia) PMID:9837813 PMID:9843204

Identifier: MONDO:0014733
